Organism: Homo sapiens
Source: Enrichr library DisGeNET
Set type: genes associated with a disease
Resource: https://www.disgenet.org

Genes (77):
- DYNC2I2 (dynein 2 intermediate chain 2)
- DYNC2H1 (dynein cytoplasmic 2 heavy chain 1)
- TNFSF11 (TNF superfamily member 11)
- DYNC2LI1 (dynein cytoplasmic 2 light intermediate chain 1)
- CANT1 (calcium activated nucleotidase 1)
- AGRN (agrin)
- SBDS (SBDS ribosome maturation factor)
- PAM16 (presequence translocase associated motor 16)
- UPF3B (UPF3B regulator of nonsense mediated mRNA decay)
- RMRP (RNA component of mitochondrial RNA processing endoribonuclease)
- LBR (lamin B receptor)
- SNX10 (sorting nexin 10)
- INPPL1 (inositol polyphosphate phosphatase like 1)
- GPX4 (glutathione peroxidase 4)
- POR (cytochrome p450 oxidoreductase)
- SLC35D1 (solute carrier family 35 member D1)
- IHH (Indian hedgehog signaling molecule)
- HHAT (hedgehog acyltransferase)
- IFT172 (intraflagellar transport 172)
- WDR19 (WD repeat domain 19)
- KCNJ8 (potassium inwardly rectifying channel subfamily J member 8)
- CLCN7 (Cl-/H+ antiporter 7)
- ORC6 (origin recognition complex subunit 6)
- CASR (calcium sensing receptor)
- IFT52 (intraflagellar transport 52)
- ABCC9 (ATP binding cassette subfamily C member 9)
- SEC23A (SEC23 homolog A, COPII component)
- FGFR2 (fibroblast growth factor receptor 2)
- ZBTB20 (zinc finger and BTB domain containing 20)
- TMCO1 (transmembrane and coiled-coil domains 1)
- COL11A2 (collagen type XI alpha 2 chain)
- FAT4 (FAT atypical cadherin 4)
- KIAA0586 (KIAA0586)
- HSPG2 (heparan sulfate proteoglycan 2)
- ITGA3 (integrin subunit alpha 3)
- TCIRG1 (T cell immune regulator 1, ATPase H+ transporting V0 subunit a3)
- TTC21B (tetratricopeptide repeat domain 21B)
- PLOD1 (procollagen-lysine,2-oxoglutarate 5-dioxygenase 1)
- IFT140 (intraflagellar transport 140)
- B3GAT3 (beta-1,3-glucuronyltransferase 3)
- SERPINH1 (serpin family H member 1)
- CEP120 (centrosomal protein 120)
- DYNC2I1 (dynein 2 intermediate chain 1)
- COL11A1 (collagen type XI alpha 1 chain)
- SLC26A2 (solute carrier family 26 member 2)
- FGFR3 (fibroblast growth factor receptor 3)
- TRPV4 (transient receptor potential cation channel subfamily V member 4)
- CC2D2A (coiled-coil and C2 domain containing 2A)
- COL2A1 (collagen type II alpha 1 chain)
- CRTAP (cartilage associated protein)
- SOX9 (SRY-box transcription factor 9)
- UBA1 (ubiquitin like modifier activating enzyme 1)
- IFT43 (intraflagellar transport 43)
- NEK1 (NIMA related kinase 1)
- RUNX2 (RUNX family transcription factor 2)
- NAA10 (N-alpha-acetyltransferase 10, NatA catalytic subunit)
- FLNA (filamin A)
- RPS19 (ribosomal protein S19)
- ASXL1 (ASXL transcriptional regulator 1)
- FLNB (filamin B)
- B4GALT7 (beta-1,4-galactosyltransferase 7)
- ADAMTS3 (ADAM metallopeptidase with thrombospondin type 1 motif 3)
- WDR35 (WD repeat domain 35)
- SLC9A6 (solute carrier family 9 member A6)
- DCHS1 (dachsous cadherin-related 1)
- CHST3 (carbohydrate sulfotransferase 3)
- TRIP11 (thyroid hormone receptor interactor 11)
- EVC (EvC ciliary complex subunit 1)
- GLI1 (GLI family zinc finger 1)
- PTH1R (parathyroid hormone 1 receptor)
- IFT122 (intraflagellar transport 122)
- CCBE1 (collagen and calcium binding EGF domains 1)
- ATP7A (ATPase copper transporting alpha)
- BCOR (BCL6 corepressor)
- IFT80 (intraflagellar transport 80)
- KLHL7 (kelch like family member 7)
- EVC2 (EvC ciliary complex subunit 2)

Set: Narrow thorax
